Organism: Homo sapiens
Source: DGIdb

Targets (6):
- ATAD5 (ATPase family AAA domain containing 5): DTC
- ATXN2 (ataxin 2): DTC
- KDM4A (lysine demethylase 4A): DTC
- NFE2L2 (NFE2 like bZIP transcription factor 2): DTC
- PAX8 (paired box 8): DTC
- SMAD3 (SMAD family member 3): DTC

Compound: TCMDC-123927
